# left ventricle (part 1 of 2)

Organism: Sus scrofa
Source: TISSUES (Jensen lab), experiments channel; confidence from 1 to 5
Aspect: BrendaTissueOBO

The ventricles are the two lower chambers of the heart. The left ventricle is the chamber that receives blood from the left atrium and pumps it out under high pressure to the body via the aorta.

Genes annotated directly: confidence 1, Cardiac proteome (5480):
ATIC, SLU7, SQSTM1, MED13, MAP2K6, SLC27A3, P2RX7, ZNF638, PALLD, EMC9, DDOST, P3H4, VSTM4, NDUFB2, SERPINB1, UFD1, PEX5, BMP10, HSBP1, TNFAIP8, CRTC3, COX7B, CLEC3B, UBE2B, GOSR2,
DSC2, NR2F2, LOC100624559, ANKRD46, C5AR1, PPOX, REPIN1, GUCY1A1, COL3A1, PSMD7, DENND1A, FAM8A1, TLK1, ITPKC, KPNA1, ENOX2, HUWE1, CD2BP2, RIDA, PCBP4, EXTL2, TBC1D17, CREBBP, PLD1, PARD3,
ATP6V1F, SMC3, METAP1, ORMDL3, LAMA4, ELOB, SEC61G, PWWP3A, TUBGCP6, ZNF594, ZFAND5, MIMS2, CTIF, FOXN2, DNAJB8, SMARCE1, SERPINA3-2, CRYBG3, IGF1R, BCAM, NUP98, LLPH, ABRAXAS2, TXNDC9, XAB2,
CREBRF, NUDT13, FOXO1, INPP5D, AUH, TTR, RAB6A, ARAF, NUP62, C20orf27, DNAJB4, OCRL, C1QC, PAK2, HSD17B8, AHCTF1, VAV1, ATP1B1, METTL13, RPRD2, MBD2, RAP1GDS1, CAMSAP1, EPX, ERBB2,
ZFPL1, MAPK8IP3, PSMD13, SPON1, HNRNPUL1, ADCK5, PCBP3, EIF5, TJAP1, ALG9, TACC1, KPNA2, FRMD8, SUPT6H, ERP44, PCYT1A, TNIK, CIAO2B, DNAJC28, LOC100625207, ARHGAP12, GRK5, RND3, SACM1L, USP11,
TMEM242, MINPP1, LPXN, FOXK1, GRB14, CCPG1, GGA1, ARL6IP1, TMCO1, I3LKY7_PIG, ETV6, DDX24, PUM1, ABCF3, BAX, PLEKHA7, NEO1, KHDRBS1, STK38, HECW1, RNF115, POLR2I, PDRG1, TMUB2, MAP1A,
ALDH1A2, ABCA8, EPHA4, FCSK, EPB41, ZMAT2, MPO, PNKP, EIF4A2, RPS17, MXRA8, ZNF521, TMX3, ND1, ZCCHC8, SMG9, IAH1, PTPRD, SBF2, KRR1, C7, ANXA4, AFG2B, PHKB, KCTD9,
FKBP15, MNDA, UBE4A, CROT, UBE3C, CTRC, KDM6A, ANXA8, LANCL2, RGMA, SDHC, MAPRE3, UBE2L3, YIF1A, WASL, GATA6, NFXL1, PTPN23, SNX3, COBLL1, DNAJB5, OLR1, FARSA, PRXL2A, RFESD,
RAP2C, MRPL52, TMSB10, GNB1L, A0A5G2QSM7_PIG, SRC, UACA, ACAD10, SH3KBP1, SARS2, FARSB, ADCY5, TAF7, CTSA, PPFIA3, PRKAG1, ACSL5, LARGE1, HDHD5, GABARAPL1, ZNF706, ATP6V1C1, FLT1, SELENBP1, NUDT1,
ARG2, ZC3H4, CD58, PGGT1B, CACNA2D1, MRPS6, HNRNPH2, GTF2F2, PMM2, FKBP9, CASP3, PRKAB1, SORD, CDC23, PTRH1, ITGA10, VCPIP1, PEX14, ARHGEF11, SF3B1, SIRT4, VPS4A, BLTP3A, DHX30, BAG5,
VBP1, NSFL1C, MIDEAS, ERLEC1, UEVLD, TBC1D24, PNN, BRD3, KAT8, RPLP1, DHX8, SERPINB6, DARS1, ALG13, NUBP1, MTHFD2L, ELP2, CLIC2, DYNLL1, STX7, SNX24, PDE4D, SPTA1, ND2, PACSIN2,
AGAP3, TMEM38B, RRAGA, UGP2, RPS6, ELOC, C1QA, RNF214, ABCB10, MGP, RBSN, CEP41, PLA2G4A, UBR2, IRGQ, PREPL, NCOA5, TARBP2, RABL3, UBA6, A0A5G2R693_PIG, BAK1, SRM, LOC100524144, MSH4,
PCOLCE, ARL6, AKAP8, MRPL28, RAB3D, PRR14, WDFY4, STX5, ABCA9, SERPINE2, SCO1, TNPO1, FTH1, SP1, LOC100523244, I3LFU3_PIG, HACD3, LRIG1, DYNLT3, ARFGEF1, WDR35, MEPCE, SARS1, VTA1, SPART,
ARVCF, IFITM1, CLDN5, PPID, SH3GLB2, NR3C1, RHAG, TRIP6, BDH2, POLR1D, PIK3IP1, ACOT4, STC2, AGPAT2, ACAD11, INTS1, MAPKAPK3, PHYH, RETREG3, UBA7, ANTXR2, MFAP2, ANO10, RBM25, AIFM2,
MTAP, CCDC88A, MFAP5, RILPL2, RAD17, ENSSSCP00000017960, C11orf68, TTC5, CPB2, NUDT6, TALDO1, SQOR, HEATR5A, ADPGK, PPP1R7, SLC39A14, C8G, COX16, K7GNK3_PIG, APOC2, CDC73, NFYB, TAMM41, MTREX, MYL10,
SESN1, GALK2, LOC100127131, R3HDM2, STX10, BRI3BP, ENTREP1, HABP4, DCTN3, SDC4, RTRAF, ACTN1, DSN1, INPP5F, PGM3, FPGT, ENOSF1, MTG1, SNRNP70, NADK2, FBXO21, ERO1A, GLYR1, ITPR3, HIC1,
ITGAM, PPHLN1, DGKH, RBBP9, USP24, MRPL55, F8A1, PRKAR1B, CNOT3, DPP7, SERPINB9, OTUD7B, NDUFB8, TRDN, THBS3, RGS12, A0A5G2QG23_PIG, EIF3H, G3BP1, SDR39U1, NAAA, POLR3B, PPCS, NUDCD2, LOC110257935,
CIDEA, FOLR2, ITM2B, EWSR1, TIMCC, CYRIB, TXLNB, COMMD2, FSD2, WDR74, UPF3B, CSRNP1, TMCO6, PPP4R3A, SYNCRIP, PCK2, PAIP2, TLR2, WWTR1, CMYA5, NUDT15, PTBP1, PTMS, PMP2, MAT2A,
PTGIS, CCDC150, ERAL1, CCN2, ITGA8, IKBKG, LOC100517145, FRMD5, TMEM245, VARS2, FNDC3B, RNF146, L1CAM, RRP12, ARHGAP10, FKBP7, HSPB3, LRRC14, C14H12orf43, PTPA, MICAL1, APOF-2, ALCAM, MRPL1, P4HA2,
RAB10, ZMYM4, VAMP8, GTPBP1, SNX5, SUDS3, HRH1, SMYD5, GTF2E2, NMNAT1, NF1, ERGIC2, SZT2, HERC6, TBCD, RPAP3, POPDC2, ATF7, CSNK1G3, HAUS8, GBF1, PCNA, PPTC7, YBX3, POGZ,
KTI12, APOH, TARDBP, CHGB, FGD5, TM9SF3, SLC22A3, ARPC5L, DNPEP, RTN3, NAF1, COMMD4, SCARB2, ARCN1, NCLN, CASTOR2, ARHGEF10L, CBLL1, POMGNT1, PPIL4, AIDA, USP3, ATP6V1D, PRPF31, PLIN3,
CKAP5, POLR1C, SYT10, MTX2, CMPK2, COMMD3, HAT1, TXNL1, YTHDC2, PKN1, RPS25, GART, RCC1L, KIAA1143, NUMB, DDX60, PSMC5, DDX23, GOLGB1, B2M, GTF3C3, CRLF3, KCTD10, F11R, LPCAT2,
SUGT1, BCL2L1, SPTLC1, CCDC9, THY1, UGDH, BLOC1S4, ARHGEF7, PPIL2, ERO1B, RER1, FCN2, RSL1D1, ACTR3B, ATN1, MKRN2, EIF2B1, ESYT1, SREK1IP1, DCUN1D3, KLHL22, NAA10, CAPNS1, PSMA4, PRKAB2,
EIF1, GPAA1, CPT1A, TATDN1, WDR81, VMA22, STIM2, PROB1, ND5, UROD, GLT8D1, ALG11, PEAK1, AAAS, MRPL12, GTSE1, NPY, TNS2, RBM22, TBCA, LSM3, CRYL1, PRPF3, SMARCD2, VAC14,
MINK1, TBC1D15, CD93, GRWD1, FBXW5, TBC1D8, SGF29, LOC100625180, EGFR, DNAJB6, STK38L, HIGD1A, RNF2, TSTD3, LCN2, PRKN, PPIG, ABCF1, FN1, ELANE, MRTO4, UBE2F, NKAP, GPHN, GPX7,
NCK2, SUN2, RXRG, PSAT1, NCKAP1L, SIKE1, RERG, BLTP1, ACSM3, INPP5A, SNTB2, NMD3, PUF60, TRAPPC11, SEC24C, RILPL1, CCDC50, HPF1, RBMS2, UBR1, ARHGAP45, UAP1, NCOA1, BAD, LYVE1,
TTC21A, CEP70, MON1A, SMG8, PGD, CPSF3, UBE2K, LCLAT1, IREB2, PPP3R1, NSUN4, GNB5, GOLGA2, LRP12, TGFBRAP1, C15orf40, DDX27, SRPK1, FAM120B, APOC3, RNASET2, SH3RF3, GET3, CHP1, TXNL4A,
FOLR1, SMPDL3A, SRSF1, SCN3A, EFHD1, COX7A2L, LEO1, F1RN91_PIG, ZC3H6, PPIL3, PCIF1, LRRC4B, LOC100526209, UBA5, AEBP1, ATG2B, RBBP4, PFDN1, ACTL6A, LOC641352, RPS28, IGFBP7, EXOC5, PCDH12, SH3RF2,
SLC27A4, SMNDC1, CMSS1, JAG1, ARL8B, DIPK1B, METAP1D, MIA3, TOMM6, PCLO, PIP5K1C, LRRC57, DCPH1, AP2A1, DNAJC10, SAP30L, HARS2, MATN4, STMN1, NRAP, ITGB3, NEFL, LRRC1, CASC3, MED31,
SDF4, NCAM1, INPPL1, RING1, NKIRAS2, RFC2, RNF20, DKC1, FAM20B, NCOR2, CNPY3, GALNT2, CCM2, CD59, KIF20B, REX1BD, RAB22A, DIS3, SNAP91, RUVBL1, CSAD, ITGAL, SYNJ2BP, ITGA11, SNX2,
MYCBP2, PTPN6, LIMS2, HIP1R, TRIM63, MGLL, ZGPAT, TRPT1, SEC24D, CRTC1, GPD1, IPO9, EEF1B2, PSMF1, GNAS, CPT1C, PLXDC1, MGAT1, AKAP9, EVL, VPS50, THRA, TRAPPC12, MED9, COX3,
ADGRL4, EPB41L1, DNAJC15, MARK2, ATL1, ALG2, C2orf49, MRPL32, GOSR1, ELAVL1, CEBPZOS, WRNIP1, STRN4, YKT6, SRSF7, GNS, METTL17, LOC100737265, FMR1, NECTIN3, CCDC93, PAK4, DYRK1A, RDX, DDX18,
HBE1, RAB40B, EIF5B, AVIL, ABHD2, HNRNPD, ACSL4, NRDC, HACD2, SMARCA4, SH3BP1, IGDCC4, OXA1L, SNRPA, SLC30A9, DLG1, ENG, IGFBP4, XPNPEP1, NDUFAF5, FRG1, GAMT, MRPS35, TPP1, RRP8,
ENDOG, PFKFB2, LMAN2, SFXN4, PNPLA2, NME3, ZBTB22, PPP1CB, FBLL1, CDC5L, SEC23A, CCDC51, KLC2, MAPRE1, DNAAF10, TIMP2, MYH3, RIN3, GSDME, DNAJC8, APLP2, CTSC, PHF23, EPS15L1, GALM,
GPC4, KCNJ8, ITPA, RCBTB2, POLR1F, TMEM38A, A0A5G2QCF0_PIG, AKAP13, PWP1, CCHCR1, UQCC2, NIF3L1, TECR, LOC100736566, SARAF, GBA2, CERS4, SERPINB10, RAI14, PSMC1, TAF15, LRIF1, MLST8, ZNF326, PRMT5,
ARMCX3, ENPP6, TRIM33, TMEM43, RPF2, DHX15, TMEM205, RBMX, GOLPH3L, JAM3, HUS1, MRM3, ARHGAP27, JMY, FCHO2, GNL2, PEA15, NDUFB1, ACTB, BTF3, HIF1AN, DYNC1I1, SNCA, NCF1, COPB2,
ZNF512, RBM3, ZNF629, HACD1, MZB1, PPP1R14B, PSME4, LANCL1, DRG1, MCF2L, LIAS, RPL13, MAPT, REL, NDUFAF4, CSTF1, RPS6KB1, CLPTM1, SNX17, HYI, COG1, LAS1L, MRPL49, H2BC5, CARM1,
SAE1, LGALS3, CASTOR1, POLD3, PKD2, C18orf25, ORC4, ZBTB11, EPHX1, TREX1, NOB1, CSDE1, PRDX5, NOC2L, DDC, TOMM22, TNIP2, MAP3K5, TCF25, NIBAN2, PIP5K1A, RBKS, LTN1, PHGDH, NDUFA11,
MRPL4, FABP7, ATAD1, SYF2, PRPSAP2, DOK7, SELENOI, AKTIP, IKBIP, PLCD1, MARCKS, RELCH, CXorf56, PYURF, MAOB, PRPF8, THOC6, SGPL1, ARL15, NGLY1, EDF1, RAB2B, UBAP1, SNAP29, USP5,
RP2, PLCG1, CTNNBL1, DHX36, FITM2, CTF1, PALS1, PSME2, SQLE, GFUS, GRAMD2B, STX17, PLEKHA5, CASKIN1, TUBGCP3, RCCD1, JAM2, RGS10, DCX, TACO1, TMEM263, SHFL, HDAC2, SERPINA5, SRPK2,
NEK6, ARFGAP3, F2, GTF2I, POLR2K, CARD19, RNF123, ANKFY1, USP15, PPP2R1B, MAP3K20, SNUPN, MKNK1, TMEM100, OR51F2, NDRG4, ABCA6, AOX1, RAMAC, NUP205, ISLR, LRRC59, C7orf25, XRCC1, ZC3H7A,
PRMT1, C6H1orf174, PUM3, GPCPD1, MBOAT2, IFIT5, ASPN, COPS3, SGCD, MED21, ECE1, ALDH1A1, ABHD12, MTMR3, TBL1XR1, CAPZA1, LTBP2, SAP130, YLPM1, SACK1B, IKBKB, DTX3L, MTSS2, BRCC3, HYPK,
DPP9, GTF3C1, ME2, SELENOK, TRIM72, APBB1, AP3D1, ZNF24, FOXRED1, FEN1, LOC110255326, LMAN1, RCC2, MLF2, CIAPIN1, RICTOR, NHSL1, RFC3, AJUBA, UFSP2, A0A480RQR3_PIG, WDR48, PAPLN, RENBP, CTSH,
ELP3, NID1, C1H15orf61, SPP2, THEMIS2, ABCE1, ZNF511, HOMER1, ARAP3, LOC110255686, ITGA1, MEOX2, SMUG1, DNAJB14, DDB1, ELMO2, RPS21, SLC25A25, VCF1, NHP2, DDX28, TANC2, TPD52, ADSS2, DHX58,
SCAF4, FBXO4, NOTCH4, CRKL, STXBP3, GATAD2B, SSR4, C5H12orf57, TTC33, HLA-DRA, OGFRL1, FN3KRP, CDC40, GSDMD, PPT1, IGSF1, COX6A1, FADD, ZFP14, LTA4H, ANKRD1, CCDC25, TTC28, CWC27, S100A10,
ACIN1, NOP53, SURF4, UBFD1, SLC9A1, UPF2, SEPHS1, NAGK, CCDC141, SEC23IP, GPX4, MESD, PIAS1, HEBP1, ZFYVE1, GLT8D2, SYT1, CEP131, PHKA2, ARHGAP26, KRT75, CNN1, FEZ2, FRZB, RPA1,
ENDOD1, PPP2R2A, CYB5B, RAC2, LSM6, COX1, CDK3, MRPL30, ACSL6, RBM7, BAG6, TPPP, DCAKD, ITGB1BP2, ABL1, CDC42BPG, TAPT1, ZDHHC5, GRHPR, RPL37, COASY, TBL2, AP1M1, NEK7, CDKN2AIP,
PLEKHO1, SLC35F6, LRRC8A, TLNRD1, UBE2I, KCNJ4, OSTC, KCMF1, C8orf82, PRKAG2, PAM16, PABPC1, PPIE, RGN, C2CD2L, MICAL3, ITGA9, PPP1R10, PTPN2, ACP1, NR2C2, PDXK, C1orf53, WAC, PITHD1,
LTF, RAB13, MBOAT7, EMC3, ADK, H3-3A, MTRF1, FMOD, USP46, CNTN1, RPS27L, SPAG9, MBD3, LGMN, SCFD1, LYSMD1, SAP30BP, PYM1, ECSIT, MAPK1, HLTF, KIDINS220, NLE1, TIPRL, PCBP2,
RCOR1, PITPNM2, C6H1orf50, P3H3, EHBP1, MTHFD2, GBE1, LIN7A, RBM38, ATP11B, MTX1, STXBP1, FLNB, SLC8A1, RGS6, IRF2BP1, PDLIM3, EBF3, MRAS, APP, ADNP, DNAJB11, TFAM, MRPL14, FUBP3,
FASTKD1, CDC42SE2, VTN, RPL13A, MLLT11, FBN2, VPS72, MSH2, USP30, COX7C, KNG1, CAPRIN1, RXYLT1, DCTN4, CDK1, PBLD, PSMD8, LOC100519177, POSTN, CDC42EP3, STAT1, MOB4, CTTNBP2NL, GUSB, YWHAQ,
CUL2, SYNPO2, NUP155, UBXN7, SNRPD2, PSEN1, AP2S1, DNASE1L1, DDX46, TERF2, MTA2, INTS4, APOA2, PHLDB1, ABCB1, PLCB4, FAM111A, KIFAP3, BRD8, SNAP23, HPRT1, ARNT, EEFSEC, HTRA2, RASA1,
COPS2, EI24, PAPOLA, SLC25A29, RPS6KA6, NOCT, SRGN, PPIL1, RBM17, GALK1, MYO18B, PHKA1, RGS7, SNX27, ALKBH7, C2, NUP37, ARPC2, CFAP69, MOCS1, PCYOX1, NQO2, MRPS34, NAP1L1, DPP8,
GRK2, DNAJA4, DLC1, RAB3A, TENM2, RBM5, SNRNP27, ADIRF, NBAS, CNKSR3, TRADD, MPP1, NDUFAF6, FKBP4, TPRG1L, VSIG4, PI4KB, PFDN6, NOP58, PPFIBP2, SLA-2, THOC3, FOLH1B, PDE5A, KCNJ5,
CFAP298, ALKBH5, RPA3, PHF12, LACTB, PBXIP1, TYW1, ASNS, COPB1, EPS15, HGFAC, CNOT2, CC2D1A, GAR1, RIC8A, FCER1G, CSTF2, PPP1R12B, SYAP1, ATP6V1H, PA2G4, G3BP2, TSC2, PCTPA, JAK2,
RANBP10, AQR, TMA16, ADGRF5, MPPED2, SPRYD4, GATA4, EIF2B2, RETSAT, ANKS1A, GULP1, PDE3B, QKI, ANGPT1, ESAM, DBH, CEND1, SNRPD1, SS18, GREB1L, TTC38, PERM1, RAB3GAP1, STAMBPL1, TMEM70,
PSMC2, FUOM, DOHH, ACP2, AFAP1L1, ZNF318, ABLIM3, ERC1, EIF3L, PM20D1, CCS, DNAJA3, FTL, POLDIP3, NRBP1, MCFD2, LOC110259265, PNPLA8, DZANK1, TOP3B, FREM2, A0A287BAP6_PIG, AKAP7, MGAT2, HNRNPR,
GPRASP3, ELP4, ZFP36L2, CHORDC1, GIPC1, MRPL18, NAGA, NCOA3, FTSJ3, VAMP7, HSPB8, KBTBD11, ANKRD2, RPL10L, SLA-DRB1, MTFP1, GHITM, LOC100737821, PPP1R9B, MICOS10, IGFBP2, CSTF2T, HAGH, LOC100515788, KIF1C,
EMC10, COG5, HABP2, TOMM20, PIGO, PRKRA, XRCC6, DEK, ZFX, TSC22D2, KHDC4, ANK1, TAOK2, TXNDC17, RPL12, OBP, MIOS, CRYZL1, PAOX, RPL27, STOML2, CLN5, RUFY2, LSMEM2, LOC100520329,
SEC61B, EP300, APBB2, CBR4, RNLS, BRAF, UBE2J2, PYCARD, CD276, NOL3, TRAPPC8, USP8, SLIRP, VIRMA, BOD1L1, MCM3AP, APAF1, ANKHD1, ARHGAP25, CPNE2, ARHGEF1, SCCPDH, CORO1A, SFT2D3, NVL,
TPPP3, TES, VPS41, PPP1R1A, ZFYVE16, ATP6V0D1, LONP2, RPRD1A, CFD, IFI30, IL16, CPSF4, FAM185A, SUZ12, MGME1, RSAD2, TSC1, SHC1, UBE2Z, NEU3, TGFBI, MCCC2, XPO7, ZBTB40, PRTN3,
TPMT, ATP2B4, GNPDA2, RAB11FIP5, PTP4A1, RAB28, EXOC7, SMAD1, RANGRF, AHCYL2, MCL1, SF3B3, PDSS2, SLC29A1, MYOM3, ILRUN, PTCD3, CRMP1, CDC37, LDHC, ISCU, RRAS, CD36, COPE, PRORP,
PPA1, TAOK3, CD2AP, NMT1, RIGI, SNAP47, LOC106506400, PLCL1, ARSA, PODN, METTL16, PGLS, DLG4, CCDC43, MYH15, TRIP4, KDM1A, CBR3, TJP1, ADPRS, SLC25A44, PRPF40B, HINT3, KLHL41, PLAA,
HMOX2, AHCYL1, XPO1, SF3A3, ISCA2, ESRRA, LIN7C, NDUFB4, MRPS14, NOP10, FOCAD, TEX10, GGCT, GFPT2, TNFSF11, TFCP2L1, NUP35, XPO4, TBCE, SOS1, NIPSNAP1, UNK, PHF10, RBPMS2, NGDN,
TSG101, GK, CCDC122, F1RY71_PIG, UBXN2B, LMNB2, CCNH, ANAPC7, SPARCL1, DR1, PLEKHO2, RALB, COL1A2, UBQLN4, LOC102162880, MORC3, LZIC, LOC100515837, VPS29, NIFK, CYGB, SETD7, TEAD1, C15orf48, BTNL9,
HNRNPH3, MAT2B, LDLRAP1, RAPGEF3, CCDC186, CCNT2, CHMP1A, HECTD4, CIRSR, MTMR7, CLEC16A, FLOT2, TARBP1, GSTO1, RFTN1, GATD1, IGSF3, IGF2R, VPS9D1, UMPS, STARD10, LYRM7, PTGS1, MIEF1, MACF1,
UBXN4, SETD3, CD99L2, ULK3, PLEKHA6, DVL2, EIF2S3, VASN, B3GAT3, PTPRA, PRCC, TMED9, MYZAP, NUDT17, FNDC3A, ARHGAP29, DPH1, FGF1, BAG1, EIF2B3, DDX17, PLIN1, THBS1, VAMP5, GGPS1,
SPTBN1, NDUFA3, TUBA8, FADS3, CEP162, F1SA35_PIG, FLRT3, KCNJ3, ROMO1, WDR73, BCKDK, CHL1, SMTNL2, TRIM26, PSMB4, RAB14, PSMG4, USP13, CNN2, RELL1, DKK3, RUVBL2, GABARAPL2, DHX29, CAB39L,
KLHDC10, DNAJC3, ATP8, CLTB, EFEMP2, ARHGDIB, MFN2, HDAC1, FXN, RABGAP1, NARS1, POR, ETHE1, ASCC2, EFNA1, CARHSP1, EXOSC5, EDC3, LRCH3, FASTKD5, NIPBL, FMNL3, TMEM120A, EXOSC2, AZU1,
GAB1, PDCD10, SLC12A4, GNB3, PACS1, GDE1, MRPS30, TAF9B, VIPAS39, DTNA, RAE1, STK26, SORBS1, RBM39, SLC12A7, UBR3, MGMT, SUMF2, MRPL10, USP20, PLCG2, RPL32, TSPAN31, IPO7, PPP2R5B,
CLU, RHOG, SCPEP1, PTPRK, CSRP1, OMA1, CTSZ, TFEB, ARMCX2, CDK6, HNRNPUL2, ARL1, TAF10, GPC6, INTS13, MTM1, VAV2, RDH11, SCRN3, KPNB1, USP19, ARPC4, IST1, COMMD6, CAD,
RANBP9, EIF4ENIF1, NAP1L4, SLC44A2, TMEM177, YIPF3, NEURL4, MRPL13, SPG7, NUDT14, CYB5A, FMO1, MRPL47, ANP32E, ZCCHC24, RRP15, GJA5, TMEM106B, USF2, LOC100738508, GCC2, MRPL51, ORAI1, POFUT2, TPP2,
POLR2C, OLA1, ITGA5, RASIP1, MRC1, MED8, DNAJA2, ZBTB47, TTYH3, A0A5G2RNA6_PIG, LOC100153925, SYN2, CNTLN, HMGN2, SYNJ1, ABHD16A, F1SMF9_PIG, ERCC5, NRM, RIPK2, PDE6D, TTC1, KMT2D, C12orf10, GAPDHS,
STRIP1, CCDC12, ACTR1B, RAPGEF1, LRRC20, AP3S2, TRIM21, DNAJC21, PKN2, MED1, MCM2, APOO, PPME1, C7orf50, MBNL1, CHTOP, NDUFA1, CADM3, NTAQ1, UBE2V1, CLPB, ATG5, NCBP3, FBN1, LIMCH1,
COPZ2, ABHD6, LGALS9, SNU13, DHRS7C, MICAL2, ATXN1, TLK2, BAIAP2L1, HPCA, HIRIP3, PARP14, AMOTL2, SKAP2, CTPS2, GUK1, SIRPA, CARS1, MRPL17, RCN2, MRPS18B, SAR1B, FARP1, NUP107, PBX1,
KIAA0754, PDE2A, AGPAT1, BSG, COPG2, ARID1A, PRPF18, PTPRG, LYPLA1, EXOC6, TSPAN9, STT3A, POLR2M, MAPK8, A0A5G2QXZ6_PIG, SYNM, ZC3H11A, PEX6, LOC100523213, PTPN11, PIN1, FBXO7, RPL30, RIPOR1, ATP4B,
DENND2B, HECTD1, TBC1D10B, MRPS11, TAP1, TXNIP, EIF2D, PRKD2, TMEM35A, CKAP4, CCDC6, APOBR, PABPN1, MYLK, RPS12, RAB11FIP3, MCUR1, WDR20, VWA1, DIAPH2, CAPN1, LOC100512195, ETF1, PGLYRP1, RAB9B,
USP4, SYNC, FGFR1OP2, IFIT1, MED15, STAM2, TESC, TBC1D22B, DDX42, LMCD1, PTPRC, RAB3GAP2, FAAH, MDC1, PLIN2, PDE12, CCAR1, WDR45, MME, DAB2IP, CDK5, MRPS24, APOE, INF2, SYNE2,
PPA2, HTD2, REPS1, WDR47, NHSL2, NEU1, DNAJC9, MOGS, PRMT3, PROC, RACK1, AP2A2, OARD1, TKT, MED12, RPTOR, TEFM, EIF4G3, GNG2, FRMD6, RPL27A, NPL, LPP, BID, EIF2B5,
ARFGEF3, TMEM214, WASHC5, LPIN1, GTPBP10, WIPI1, PTPRS, ATF7IP, LY6G5B, VSNL1, HARS1, RPS24, MARS1, SF3B4, TCEAL3, RBM27, IFI44, NRIP2, GOLGA4, MAOA, CHCHD1, TIMM29, THYN1, MARK3, PPP1R12C,
MYO1C, GSPT2, PLSCR4, ISG15, PITPNM1, CPNE1, LOC100523624, ARRB2, NDUFAF3, CALCRL, LOC100519633, TRABD, ATP6V1E1, SPNS1, VMP1, POLR2A, CD180, SHOC2, PCM1, MYO1B, ACOX2, CPNE5, MRPS9, TP53RK, HDGFL2,
SFRP1, TOE1, CASK, STBD1, BUD31, RAB20, RPL7L1, NELFB, CAPN2, TWSG1, VMA12, RB1CC1, SETD9, C2H11orf58, CYLD, CEP85, LCP1, PNPO, ZEB2, KIF3A, EEF2K, DUSP26, NKIRAS1, EXOSC4, MRPL19,
RBFOX2, RAB39A, CD248, PGGHG, RBPJ, RFX5, CNOT4, ZNF598, DAAM1, BBLN, RAB33B, CISD2, GBP2, NID2, COX17, PRR15, GPX8, MYL9, HNRNPF, C1orf198, SEC31B, COG7, SLA-DQB1, UBE2A, ZNF22,
MMUT, F1SHL4_PIG, NFYC, AIMP1, PLEKHM2, LOC110255360, AKT1S1, CWC15, NRP1, SACK1G, HEXA, EPM2AIP1, DICER1, TATDN3, HEXIM1, TRAPPC5, FBLN1, NDUFAF1, KIAA1191, NUDT4, ACBD3, PIP4P1, MED10, SMIM8, COX15,
MINDY1, ZNF143, DERL1, STX11, PCMTD1, ARIH2, LOC100513346, LOC100737113, DCAF1, FAM120C, YEATS4, PAAF1, SEL1L, MSR1, FRY, CDC42EP1, PRKG1, DCTN6, SHARPIN, LRCH4, PTCD2, CDH11, NDEL1, FAM114A2, ACTR1A,
CASP1, EFHC1, CASZ1, TPK1, CA5B, RIOK1, CLUH, MIEN1, I3LM43_PIG, TWF1, STT3B, SCARF1, DTWD1, ECM1, STUB1, FAM111B, CXorf38, APIP, HDAC4, TWF2, SEMA4D, LYPLA2, FAS, ACTA2, TM9SF4,
PTRH2, HBS1L, ACCS, PLEKHG2, LACTB2, TOP2B, BTBD1, OTOG, COL4A1, RPS18, CIC, CLIP2, EDC4, C2CD2, JCHAIN, FAM234A, VAMP4, KIF3B, CYTB, AP3M1, STK24, EMC1, CAMK1, GTPBP8, MANBA,
NEDD8, XDH, RHOT1, SART1, EMC8, MYH14, DST, CCDC124, EXOC6B, C19orf12, PKP2, QTRT1, LENG9, CNTFR, HSD17B11, NAT10, LRBA, UVRAG, PLCD3, PLPP1, SBSN, ITGB4, WDR12, FYCO1, DDHD1,
CA4, SLC6A2, IL6ST, SART3, IRF3, ZNF207, RBP4, PIGU, AARS1, MYO6, GNPDA1, AP3B1, FERMT3, ANAPC1, CDC42, LDHD, SLA-DMA, A0A287AW63_PIG, ATXN2L, PPP1R21, PTPN9, VPS18, NFIA, FMNL1, HNRNPDL,
SLC4A1, MANBAL, MOCS3, DYNC1LI1, JPH1, AP4S1, MYH7B, PTPRU, SGCG, CSE1L, MRPS21, FGGY, MVK, GNL1, POLB, GALNT4, PTPN21, SAMHD1, TMX1, RAB24, ZBP1, FER, DENND5A, TRAF2, SPRYD7,
WARS1, SECISBP2L, LBP, APC, GNA11, RPP30, MIB1, EPHX2, DNAJC7, PICK1, MTA3, FAXC, GMPR2, RABGAP1L, POLR2F, EPN3, TMED4, STIM1, COPS8, TIMM21, RUFY3, CRISP3, POGLUT3, HK2, TUBA1A,
TRIM47, PAM, FNBP1L, ACSBG2, LRCH1, ME1, NPC1, PUS1, YAP1, RGPD4, SNX16, COA7, STAG2, NUP188, EFNB2, DDRGK1, TADA3, PDPR, HNRNPL, NFIB, GNLY, MYL1, NCSTN, C4orf33, AGTRAP,
KIAA0930, RWDD1, MAP3K7, CNNM3, KIAA1328, EIF4EBP1, EIF2AK2, LARS1, WDR70, NF2, SCN5A, NANS, GOPC, PPP2CA, CDC42BPA, HMGCS1, ANKRD17, REEP3, ARMH3, WNK2, TUSC3, BCCIP, TTC21B, AHCY, FCGRT,
CYTH1, GNL3L, AP4E1, APOB, RPL17-C18orf32, RPN1, NBN, FGD1, TRMT112, TFIP11, STAU1, PARP1, PIK3R1, DTNB, ACLY, PPP1R13B, CENPF, LPCAT4, EARS2, GAK, DDX6, COX19, CHMP4A, TECPR2, NES,
GADD45GIP1, RGCC, SNF8, GTF2F1, A0A5G2RHI4_PIG, IQSEC1, RCN1, HIBCH, HEXB, ENO2, ART4, DOCK1, HIGD2A, RBBP5, CAPN5, DPY30, GLB1, SCAF8, COPS5, TANC1, ZMYND8, LPCAT1, SERPINH1, WBP2, EIF3M,
CASP8, DNAAF5, DACH1, BNIP3, PITPNA, COX11, CPLX1, RFTN2, GJA1, WNK1, PCBD2, ABTB2, ASB5, ATP2C1, FASTKD3, HSD17B12, TTC9C, MPC2, RAD51AP2, MTARC2, TYW5, CABIN1, TIMM8B, COMP, KRAS,
TRMT9B, DTD2, LSM14A, TSN, COMMD10, PAPSS2, UCHL5, TTL, OTUB1, CYBRD1, NDUFAF7, ISOC1, CCZ1, ELMOD2, RPL22, ROCK1, CCDC9B, EIF4E3, TVP23C, ENAH, SRP72, SYN1, PFAS, PLD3, WIPF1,
AIG1, CHDH, HSDL1, GAS6, TRMT6, CRBN, ANKRD50, LOC100522401, ELOA, PDE6C, TEX264, CBL, BMP2K, DPH5, LMO7, MIGA2, PEF1, SORT1, CASP6, WDR13, VMA21, BCL2L13, MAPKAPK2, ADD3, LGALSL,
SLC25A21, ROCK2, BOLA1, RHOC, RABGGTA, SLC16A1, MTHFSD, TOMM70, SH3BGRL, TTC4, TRA2B, LYZ, NT5DC1, RPL29, RANGAP1, LAT2, RPS6KA4, USP47, CARS2, C16orf70, CA1, AHNAK2, RAP1A, ELF1, PHTF2,
MTR, ZW10, RBFA, LOC100522569, ARFIP1, MAPK9, CAND1, UBTF, TSNAX, ADGRG1, XYLB, PIGT, RRBP1, COMMD8, ALDH18A1, CUL1, GCLC, KSR1, SEPTIN9, PTK7, WDR4, TMED2, GNAI1, F1RW79_PIG, RPL10A,
PRKAA2, PALM2AKAP2, UQCR10, MTHFD1, CSK, SEC62, LMBRD1, MYO9B, ART3, SERAC1, SF3B6, ASL, EP400, BANF1, AGPS, USHBP1, SPOUT1, TAF2, RAB8B, IPO8, PPM1E, CSNK2A1, STARD5, TRA2A, MLXIP,
NTAN1, TBC1D20, TCERG1, BCAP31, FHOD3, LOC100517166, DUSP12, MGRN1, VWF, CDKAL1, TCEA1, TF, KDR, AAK1, CACYBP, MSI1, LRRFIP2, PDCD5, CDR2L, FAM43A, AP4B1, DUSP3, C19orf25, GGT5, AAMDC,
ATP5MK, SUGCT, MAP2K2, XRN1, CCDC8, BECN1, MAVS, FN3K, DYNLRB1, S100A6, TIMM50, PELO, GBP1, WDR82, GSS, CD47, NEDD4, LRRC40, KANSL2, COL6A1, MRPL54, SETX, ITGAV, PSMG2, TMEM9B,
UBE2V2, MYO5C, IL33, PLXNA3, GNA13, TFRC, RPL38, WDR41, PHKG1, PSMB6, UCK1, KPNA5, LHPP, WASF3, PCP4L1, MCAM, NMI, CLIC5, DARS2, EIF1AY, BCL7C, RABL6, DHX57, MDP1, VPS28,
RBM24, CHERP, RARRES2, BSDC1, TOX4, ZC3HAV1, NACC1, GLB1L, CHCHD10, LCP2, OXSM, RPS5, NAA16, STAM, PLGRKT, RBP1, AZI2, UBL5, PPP2CB, ERBIN, ITGB5, GFOD1, ARMC10, ACTR10, UPRT,
ATXN3, KDSR, SENP8, PEX19, PPP6R1, TNPO3, MAP7D1, LZTFL1, NAA35, LARP1, HEMK2, COPS7A, BUD23, AGT, NDUFB6, M6PR, MZT1, SFSWAP, MX1, CCDC86, PGM2L1, YOD1, RNASEH1, DHX9, SERF2,
TMEM115, XRN2, CORO6, G6PD, MACROH2A1, KDM3B, ANKRD27, AP2M1, LAMTOR1, CUEDC2, TAB1, OSBPL3, ATG3, PAF1, FAP, PSMD11, WASHC4, CNP, MYO1D, PLOD3, MLH1, FBXO42, NAA15, PDCL3, TELO2,
DCTPP1, B4GAT1, CADM4, POFUT1, ENTPD1, CZIB, GNA14, ACOX1, IMPA1, NUP214, EIF4G2, EIF6, ENSA, RAD23B, PSMD4, PDCD4, AP2B1, LOC100626015, LARS2, SMPD2, FBXL4, SMN1, FHL3, ADCY6, SNX15,
KLHL30, CA3, MAGOHB, ARHGEF40, SSU72, LUC7L3, SF3A1, PLA2G7, DOCK9, IRS1, STAT3, TRMT5, PKIG, A0A5G2QNQ5_PIG, SLAIN2, ZFYVE26, TBC1D9B, FOXO3, LOC102166306, DCHS1, BIN3, MSRB1, STOM, LMAN2L, CDC42EP4,
RBM26, GGCX, MEST, NELFE, STARD3, TGFBR2, CTSV, PNP, MCM4, MMAB, MAZ, CNOT7, PROX1, CORO2B, STXBP2, MSRB2, DBNL, ATP6V1E2, PALM, DNAJC11, DDX21, DUSP23, WASF2, VAMP3, NECTIN2,
ACTR2, PPP2R5E, LENG8, LAMTOR3, CBX1, ECE2, WBP11, SSRP1, ASPA, VPS37A, MCMBP, RAB3IP, VRK1, F12, RBM12B, TOMM40, CEP295, WDR91, GSTA4, TCP11L1, MMGT1, ABCC3, NAXE, ELP6, THUMPD1,
NUP210, EIF4A3, MNAT1, COL18A1, RPS20, CYBB, PCSK1N, RALY, MAGI1, DNAAF6, CCDC90B, SLIT3, ILF2, LIF, CRYZ, GRIP2, WDR55, DUT, EXD2, CPQ, SON, LRRN1, MED4, C11orf54, BPNT2,
SCAMP1, AS3MT, SPCS1, CHMP6, ZMPSTE24, PSMB7, I3LBH4_PIG, RPUSD3, ABHD18, FAM3C, WARS2, AGK, KIFBP, SBDS, NCF2, TARS2, SAFB, MRPS10, TIE1, ECHDC3, SIPA1, LAMP2, TEX2, FBXL20, PGRMC2,
PDK4, DDO, DUSP28, THOC1, C2orf76, LOC100514282, SFI1, NUBP2, SNRNP40, ALDH1A3, PSMD14, CPNE3, MORC2, PHACTR4, SMPD4, SPINDOC, GPKOW, CLINT1, AGRN, MYBPC1, COX7A2, BST1, POGLUT2, ATP6, FASTKD4,
BCAP29, TP53I11, PNOC, ARHGEF15, RBM8A, EIF2A, PRRC2C, ANKRD28, ADAM9, NPLOC4, PHF8, RASAL2, PDE4A, RELA, OTUD6B, PLPBP, ENTPD6, NDUFAF2, MKRN1, TMEM141, PCF11, HP1BP3, FMO2, ATP2B2, FGL2,
MDK, RTF2, SPECC1L, CHMP2A, ARID4B, INSR, AMIGO3, CDC42EP2, DNM2, COPS4, ARMC2, TRIM2, TRAPPC2L, CLSTN1, RANBP6, CWF19L1, CCDC69, TEAD4, TSLIG3C, SGCA, MRPL15, PRPF19, WIZ, F13A1, MDGA2,
H2AZ1, LNPK, ABRAXAS1, RAB8A, PRPF40A, BUB3, ALOX15, TMOD2, ITFG2, ESS2, WDFY1, SAT2, A0A287BKE9_PIG, AASDHPPT, ENOPH1, RAB31, RHOQ, MAP4K4, GTF2B, RASSF8, AAMP, BRMS1L, LOC100520543, ARMC8, PAICS,
SRBD1, RBM14, MPP7, REEP6, OLFML3, MAIP1, NHEJ1, UTRN, SMAD2, LOC100736951, CHMP4B, RGL2, CENPT, PLIN5, ARHGAP31, C8A, CC2D1B, SNX21, GNPAT, MTOR, ZHX2, FAM149B1, MT3, METTL15, TIMM10B,
DNM1, TDRKH, SSR3, TRMT2A, SKIC2, A0A287BDP1_PIG, MOSPD2, LEMD2, TRIM3, CSNK1A1, PPP1R3A, SARM1, FIP1L1, CASQ1, LAGE3, CPSF7, CERT1, SRSF6, NFKBIE, IFI44L, RINT1, DHRS1, ACAD9, SMIM26, SLC12A2,
RPL3, ACAP2, TMEM126A, NCBP1, ERAP1, CD177, DOK2, PPP3CA, CA8, RCC1, DFFA, TSLIG3B, MST1, KLHDC3, UBL7, TBC1D13, MED25, TRAF6, LOC100621521, RCN3, DMPK, NFS1, NIT1, CPSF2, INPP4B,
MRPS17, I3LLG5_PIG, SLC25A46, ZC3HC1, DNAH12, CORO1B, KIF13B, HMGB2, CPOX, TANGO2, PDE3A, AKT2, RABIF, I3LQ36_PIG, ACACA, HCCS, F1STV2_PIG, PRKCD, PLP2, NUP85, PPP6R2, ARG1, SELENOO, PTER, AMFR,
HSPBP1, PITPNB, GPX5, SNRPC, ACOT7, EXOC1, DMXL1, RNF113A, DCAF6, CFAP20, ACBD5, APPL2, VPS4B, PYROXD1, PARVB, EIF2S1, DDX1, NUDT2, ABHD4, COPG1, MARCHF5, ALOX5, NFIX, ERH, ATG7,
CAP2, EIF1B, MBTPS2, CYRIA, PLK4, HHATL, CFI, DHODH, IGFBP5, FAM120A, HDAC8, NTMT1, SDHAF3, TARS3, JUP, TBC1D10A, ADO, CTSW, FARS2, CSTB, EGLN1, CERS2, MTCH1, MRPL22, PES1,
GET1, NEK3, GGA3, CRPPA, PLOD1, CCAR2, PDS5B, CDH1, ZEB1, ACVR1, EIF1AD, MEMO1, CAVIN3, NXN, WTAP, CPN2, WFIKKN2, MIX23, EHD4, WDR11, TERF2IP, KIF13A, C19orf47, TBCB, GSK3A,
CAMSAP2, PPIP5K2, GAA, MGST3, CEP170, NPEPL1, AFTPH, ABCC1, RNF114, EMC4, NABP2, CPXM2, ECD, PSAP, MRPL46, HTATSF1, MAGT1, PPP1CC, DCP1A, ZBTB20, ASS1, OXR1, TXNRD2, PRPF6, MAPRE2,
SEC31A, CRP, PREB, UBA3, ZMIZ1, TRIM4, SCIN, EFEMP1, MB21D2, TOR1AIP1, AGO1, MLLT10, USP28, PPM1A, PDK2, LSM5, PTGES3, CD5L, DOCK4, THOP1, NUP54, KLHL31, GORASP1, NDUFS7, FECH,
DOCK10, CLASP1, RTN4IP1, COLGALT1, OSBP, EML3, PSMD12, ADAR, HYOU1, SCARB1, TOMM40L, RECQL, NHERF1, FKBP10, COL5A1, HTATIP2, F10, SCYL1, MRPS7, SUGP2, SPCS3, U2SURP, SPIN3, ERMP1, KIAA1671,
SERPINF1, SLC25A24, EXOSC8, GIGYF2, EIF3I, PPM1L, YWHAH, EML4, IGBP1, PDLIM2, PUSL1, KIF16B, MRPL9, EIF3J, PSMD6, IRAG1, ARHGAP6, TRIM55, RHEB, VPS52, EMC2, TYW3, GOLGA3, TRMT61B, SLC27A1,
RNF11, ACBD6, COL12A1, PLA2G6, MRPS27, MMS19, ARPC5, PTGR2, SGCE, PPWD1, KPNA3, SLC4A1AP, CHD4, OGA, TRIAP1, NECAP2, LOC110258323, VPS13C, PIH1D1, BTD, BPHL, MRRF, MITF, FMN2, ADAM22,
IFT43, GSTM3, UFM1, ZNF384, CLASP2, VRK2, ITGA6, PEDS1, ARMC6, PDIA5, AK6, TNRC6B, GABPB1, SH3BGR, ALDH2, SUPT4H1, CUTC, FNTA, RPL24, NT5C, DIP2C, ARHGEF9, MTIF2, GTF3C5, DGKA

Identifier: BTO:0001629
Parent terms: part of heart ventricle
